Organism: Homo sapiens
Source: DisGeNET, all sources
Class: Finding

Score 0.3 or more (6):
- DHPS (deoxyhypusine synthase)
- HK1 (hexokinase 1)
- RAC3 (Rac family small GTPase 3)
- RNF13 (ring finger protein 13)
- ZNF292 (zinc finger protein 292)
- MAPK8IP3 (mitogen-activated protein kinase 8 interacting protein 3)

Score 0.1 to 0.3 (8):
- PURA (purine rich element binding protein A)
- USP7 (ubiquitin specific peptidase 7)
- TXN2 (thioredoxin 2)
- HSPB8 (heat shock protein family B (small) member 8)
- KMT5B (lysine methyltransferase 5B)
- DNAH7 (dynein axonemal heavy chain 7)
- UBA5 (ubiquitin like modifier activating enzyme 5)
- NPHP3-ACAD11 (NPHP3-ACAD11 readthrough (NMD candidate))

Disease: Abnormal muscle tone
UMLS: C0852413
